Organism: Canis lupus familiaris
Source: Gene Ontology annotations
Aspect: biological process
Evidence codes: IEA electronic annotation; ISS sequence or structural similarity

Genes annotated directly (1):
- TRPV1 (transient receptor potential cation channel subfamily V member 1): involved in, IEA; ISS

Genes annotated directly: involved in, IEA (12):
- SCNN1A (sodium channel epithelial 1 subunit alpha)
- SCNN1G (sodium channel epithelial 1 subunit gamma)
- KCNK4 (potassium two pore domain channel subfamily K member 4)
- GPR68 (G protein-coupled receptor 68)
- SCNN1B (sodium channel epithelial 1 subunit beta)
- GNAQ (G protein subunit alpha q)
- KCNK9 (potassium two pore domain channel subfamily K member 9)
- KCNK3 (potassium two pore domain channel subfamily K member 3)
- SLC9A1 (solute carrier family 9 member A1)
- GPR65 (G protein-coupled receptor 65)
- PKD2L1 (polycystin 2 like 1, transient receptor potential cation channel)
- GPR4 (G protein-coupled receptor 4)

GO term: cellular response to acidic pH
Any process that results in a change in state or activity of a cell (in terms of movement, secretion, enzyme production, gene expression, etc.) as a result of a pH stimulus with pH < 7. pH is a measure of the acidity or basicity of an aqueous solution.
Identifier: GO:0071468
Parent terms: is a response to acidic pH; is a cellular response to pH
